GO term: S-adenosylmethionine-dependent methyltransferase activity
Species: Candida parapsilosis CDC317
Database: Gene Ontology annotations
Description: Catalysis of the transfer of a methyl group from S-adenosyl-L-methionine to a substrate.
Identifier: GO:0008757
Synonyms: S-adenosyl methionine-dependent methyltransferase activity; SAM-dependent methyltransferase activity
Parent terms: is a methyltransferase activity
Child terms with annotated genes: protein C-terminal S-isoprenylcysteine carboxyl O-methyltransferase activity (1); rRNA methyltransferase activity (2); arginine N-methyltransferase activity (2); tRNA (guanine) methyltransferase activity (3); tRNA (cytidine) methyltransferase activity (1); RNA cap trimethylguanosine synthase activity (1)
Aspect: molecular function
Evidence codes: IEA electronic annotation

Genes annotated directly: enables, IEA (9):
- CPAR2_301660 (uncharacterized protein)
- OPI3 (bifunctional phosphatidyl-N-methylethanolamine N-methyltransferase/phosphatidyl-N-dimethylethanolamine N-methyltransferase)
- CPAR2_105680 (uncharacterized protein)
- CPAR2_107570 (uncharacterized protein)
- CPAR2_202170 (rRNA (cytosine-C5-)-methyltransferase)
- ERG6 (sterol 24-C-methyltransferase)
- CPAR2_207380 (uncharacterized protein)
- BUD23 (18S rRNA (guanine1575-N7)-methyltransferase)
- TRM9 (tRNA (carboxymethyluridine(34)-5-O)-methyltransferase)

Further genes annotated to more specific terms (9):
- CPAR2_105030 (RNA methyltransferase)
- CPAR2_407650 (tRNA (guanine(9)-N(1))-methyltransferase)
- CPAR2_603750 (uncharacterized protein)
- CPAR2_807780 (tRNA methyltransferase)
- DIM1 (putative dimethyladenosine transferase)
- HMT1 (protein-arginine omega-N methyltransferase)
- RMT2 (protein-arginine N5-methyltransferase)
- RRP8 (25S rRNA (adenine645-N1)-methyltransferase)
- TRM1 (tRNA (guanine26-N2)-dimethyltransferase)
